Gene list: LINC01358
Species: Homo sapiens
Database: Enrichr library lncHUB lncRNA Co-Expression
Set type: genes whose expression correlates most with the named gene across public RNA-seq samples
Resource: https://amp.pharm.mssm.edu/lnchub/

Genes (100):
ABLIM3, ACAD11, ACAD8, ADGRL4, AGBL3, ANGPTL4, ANO7, ASPA, BBS4, BNIP3, BNIP3L, C19orf67, C1QTNF2, C1QTNF9, C1QTNF9B, C5orf46, CAVIN3, CD70, CDK18, CES4A, CHRNA2, CMC4, COL23A1, COXFA4L2, CYP2U1,
DAB2, DYSF, EBF1, EEF1AKMT3, EGLN3, EHD2, ENPEP, ENPP3, EPO, FBXO16, FBXO17, FSTL1, GAL3ST1, HAUS7, HERPUD1, HILPDA, HOXC6, HSD3B7, IKBIP, ILK, INSIG2, JUN, KCTD10, KLK4, KRABD3,
LINC03041, LOX, LRRC17, MAF, MAP3K7CL, MAP7D2, MIPEP, MTCP1, MYOCOS, NCAPD3, NGF, NNMT, NOL3, NPHP3-ACAD11, NRP1, OR4F17, OR4F4, OR4F5, P3H2, PDIA5, PGF, PLIN2, PLOD2, PNCK, PPDPFL,
RAB42, SEMA5B, SLC15A4, SLC28A1, SLC2A5, SLC9A9, SMIM10, SMIM3, SMPDL3A, SPAG4, SPINK13, SRFBP1, SYNPO, TCEA3, TGFBI, THYN1, TICAM2, TLR3, TM4SF18, TMEM140, TMEM200B, TREX2, VKORC1, ZNF395, ZP1
